Gene list: PMC6547541-13059 2019 1713 MOESM2 ESM.xlsx-PageRank UP-Unnamed 30
Species: Homo sapiens
Database: Enrichr library Rummagene signatures
Study: PMC6547541
Set type: gene sets mined from supplementary tables of open-access papers
Resource: https://rummagene.com/

Labelled up (53):
- ELOB (elongin B)
- FGF7 (fibroblast growth factor 7)
- HAX1 (HCLS1 associated protein X-1)
- HIVEP3 (HIVEP zinc finger 3)
- MAP2K5 (mitogen-activated protein kinase kinase 5)
- MAPK8IP1 (mitogen-activated protein kinase 8 interacting protein 1)
- MAPRE3 (microtubule associated protein RP/EB family member 3)
- MEF2C (myocyte enhancer factor 2C)
- MLXIPL (MLX interacting protein like)
- NCK2 (NCK adaptor protein 2)
- NDUFA13 (NADH:ubiquinone oxidoreductase subunit A13)
- NGF (nerve growth factor)
- NKX2-2 (NK2 homeobox 2)
- NPAS3 (neuronal PAS domain protein 3)
- NPM1 (nucleophosmin 1)
- NR6A1 (nuclear receptor subfamily 6 group A member 1)
- NRARP (NOTCH regulated ankyrin repeat protein)
- OSR2 (odd-skipped related transciption factor 2)
- PAX6 (paired box 6)
- PF4 (platelet factor 4)
- PF4V1 (platelet factor 4 variant 1)
- PHB2 (prohibitin 2)
- POU2F3 (POU class 2 homeobox 3)
- PRKACA (protein kinase cAMP-activated catalytic subunit alpha)
- PRKD1 (protein kinase D1)
- PRR16 (proline rich 16)
- PSMC2 (proteasome 26S subunit, ATPase 2)
- RAB26 (RAB26, member RAS oncogene family)
- RIPPLY2 (ripply transcriptional repressor 2)
- RORB (RAR related orphan receptor B)
- RPS6KA5 (ribosomal protein S6 kinase A5)
- SERPINE2 (serpin family E member 2)
- SLC38A3 (solute carrier family 38 member 3)
- SLIT3 (slit guidance ligand 3)
- SRF (serum response factor)
- SSBP3 (single stranded DNA binding protein 3)
- STK40 (serine/threonine kinase 40)
- SUSD4 (sushi domain containing 4)
- TAF9 (TATA-box binding protein associated factor 9)
- TCF21 (transcription factor 21)
- TLE2 (TLE family member 2, transcriptional corepressor)
- TLR4 (toll like receptor 4)
- TRIM6 (tripartite motif containing 6)
- TSPYL2 (TSPY like 2)
- TWIST1 (twist family bHLH transcription factor 1)
- TXK (TXK tyrosine kinase)
- TXN (thioredoxin)
- USP2 (ubiquitin specific peptidase 2)
- VGLL3 (vestigial like family member 3)
- YBX1 (Y-box binding protein 1)
- ZCCHC12 (zinc finger CCHC-type containing 12)
- ZCCHC18 (zinc finger CCHC-type containing 18)
- ZFP36L2 (ZFP36 like 2 zinc finger CCCH-type)
